Organism: Caenorhabditis elegans
Source: Alliance of Genome Resources curated wild-type expression

Genes expressed here (4):
- egl-17 (uncharacterized protein): (Nematoda Life Stage, in situ reporter) PMID:12710960
- lag-2 (Protein lag-2): (Nematoda Life Stage, in situ reporter) PMID:21596897
- nhr-57 (Nuclear hormone receptor family member nhr-57): (Nematoda Life Stage, in situ reporter) PMID:31126994
- zmp-1 (Matrix metalloproteinase-A): (Nematoda Life Stage, in situ reporter) PMID:11060231

Structure: P6.paar
Right daughter cell of P6.paa, fuses into hermaphrodite vulE syncytium.
Identifier: WBbt:0004455
Parent terms: is a vulval syncytia precursor
